EXEL-7647
Homo sapiens, DSigDB

Evidence: Therapeutic Target Database

Multitarget (4):
EPHB4, KDR, EGFR, ERBB2

Inhibitor (4):
- EGFR (epidermal growth factor receptor)
- EPHB4 (EPH receptor B4)
- KDR (kinase insert domain receptor)
- ERBB2 (erb-b2 receptor tyrosine kinase 2)

Drug s (4):
- EGFR (epidermal growth factor receptor)
- ERBB2 (erb-b2 receptor tyrosine kinase 2)
- EPHB4 (EPH receptor B4)
- KDR (kinase insert domain receptor)
